Kinase: FYN (FYN proto-oncogene, Src family tyrosine kinase)
Organism: Homo sapiens
Source: KEA3, PhosD.All library
Content: substrates predicted by PhosD

Predicted substrates (1391):
TCF7L2, DNMT1, CHD3, STAM, WWOX, ARMCX3, CTTNBP2, CD3G, PDIA3, SSRP1, H2BC1, VAV2, FHL1, PLS3, DUSP23, KCNA5, TRIP6, SF3B4, FGD1, HNRNPA0, CDK1, KIF1B, PIKFYVE, AFAP1L2, SMARCA1,
PTPN6, IL7R, TREML1, CCDC124, FCRL3, CILK1, PRKRA, CRIP2, EIF4B, NECTIN2, MRPL44, PTP4A1, ATF2, BLK, CSNK1G2, GRIN2D, PRKG1, NKX2-1, HCLS1, EPS15, OSBPL5, PARVG, PTPN11, LMO4, RNF125,
NFKBIA, TRPC4, DAB2, POGK, WAC, SH2D4A, SQSTM1, DOK4, MAP3K2, IGSF6, EPB41L5, IFNAR1, FNDC3A, RBPJ, EPS8, PRAM1, MAP3K5, CD6, S100A7, RNPC3, RASA1, ITCH, ROS1, NAA10, PLA2G4D,
RASSF3, VAV1, MYLK2, U2AF2, OSBPL11, ARHGAP17, SNX15, ZFYVE9, FERMT2, CD48, PLD2, PCIF1, AMPH, MAFK, LIMS1, LMX1B, XRN2, PTPRZ1, ARMC7, SDF4, SATB1, S100A8, EPHA8, BPTF, MGRN1,
HIP1R, ASB9, TGFBR2, SF1, GRB2, HERC3, ZCCHC12, RNF144B, TAF9B, LRIG1, GAS2, NONO, OAS2, CAMK2D, FRS2, PTPRM, CRMP1, DVL3, TRIM69, CIT, TP53, ARHGAP32, MAK, PTPRD, ERBB4,
EZH2, SMTNL2, NTM, SPTBN1, FNBP4, ASH1L, PTPN5, BRD1, ACP1, UPF3A, FSD1, SF3B1, KDM5B, SORBS3, AP2A1, CD5, NLK, GIT2, PLEKHF2, PTPRJ, TRPV4, RGL1, SYVN1, JUND, IL3RA,
HAVCR2, FYN, TIGD1, VPS41, GAB2, SYNJ2BP, NME8, CSNK2A1, MAPK12, HTRA2, MAFG, MYLK, HNRNPCL1, MEIS2, MNAT1, HOXB7, DCLK1, AGAP1, PLEC, ITSN1, TRIB2, HACE1, TGM2, CDKL5, SHANK3,
GSK3B, SRSF1, SOX7, HOMER1, RAD23A, GRIK1, CPEB1, HNRNPA2B1, KAT8, NFKB1, EPB41L2, TGFB1I1, SYT6, STK25, MAP3K4, TYRO3, NOC3L, CHEK2, POGZ, ANKRD45, HMGB4, UBE2L3, SH3PXD2A, STK33, NEK8,
HNRNPH3, SMURF1, FAM90A1, TCERG1, NECAB3, FER, PRKACA, GORASP2, NUAK1, IFRD2, PRKDC, TOX2, IQGAP1, RPS6KA1, ICAM3, KCNQ1, BIRC2, H2AX, EPB41L4A, TNK2, MOS, H2AC21, ACAD10, DYRK1A, TBCK,
IRS1, HGS, TNPO3, TSSK2, STAU1, EHMT1, PARD6B, DCUN1D2, EGFR, BARD1, MKNK1, HNRNPR, TRPC5, PRRX2, DNM1, AAK1, FGFR2, SRSF11, CELF1, ALX4, USP9X, CDC5L, PTPN14, STRBP, NAA80,
BRAF, PRDX1, MIER1, NTRK2, DOCK3, STK11, LARP4, BRCA1, CEBPA, TEX2, BCAR3, PPP2R5C, PRICKLE3, FN3KRP, MAPK8IP1, TRAF2, PAK2, ARHGAP24, NCAM1, MST1R, LIFR, HLCS, ASB6, LARP7, GPRASP3,
PTK7, CAMKK2, NEK6, SRSF7, SHC3, BIN1, SNX9, DTX3L, NUMBL, RNF144A, NPHS1, SH2D1B, RP9, EIF3G, SYT17, TP73, RBM42, NXF1, TCF7L1, SOX17, RTN3, SIGLEC7, FLT3, HSPG2, MCFD2,
MPL, EEF1B2, H2AC18, FHL2, CACNB2, H2BC3, AURKA, CHD7, DNMT3B, SDCBP, RIOK1, SPATS2, KMT2A, GABBR1, UBE3C, PJA1, SOX6, TGIF1, SRPK2, JUNB, BOC, PDZD9, STARD13, EP400, SHROOM2,
MPP3, OTX2, RGS3, SOX2, SMARCA5, ISL1, HMGB1, ATR, RNF11, PABPC3, ZCCHC8, CENPT, PABPC1, FLT1, MAPK15, MAPK13, MAPK6, SYNJ2, CENPA, TERF1, TIE1, RBX1, ZHX1, CREB3, SLAMF6,
RUSC1, DDR2, EIF3B, STAT5A, MCM3AP, MAP3K10, STAM2, MAGI1, ZFAND5, PRKCZ, MAPK8, CTNNB1, PECAM1, TCF7, RNF183, EPB41L1, TANC1, LIN28B, USP5, DLG3, RBM4B, YAP1, DNMT3L, SIRPA, HOXC6,
ILRUN, GRIN2A, TAF11, FCGR2A, SNX27, TXNDC5, HOMER2, SOS2, ANKRD50, ECT2, CABP2, AMBP, AXL, TMX3, SH2D2A, SLA, PTK6, SIPA1L1, TRIM21, CPSF7, CENPB, PARP10, CD226, PSMD2, FMNL3,
SP140L, CSNK1D, PDPK1, ITK, ATF4, LIMA1, SSH3, GPANK1, CKAP5, DNM3, ARRB2, DDX41, KAT7, NIM1K, CAPNS2, BAZ2A, CASK, BTLA, NFE2, PTPRE, MAP2K1, H3C13, MAPK9, SHANK2, EHMT2,
RYR1, NFATC1, HUWE1, MAST1, PABPC4, SRPK1, EPHB3, HOXC8, KCNA3, SMARCC1, GRIA1, CDK3, PTBP1, PML, UBE2B, LATS1, H2BC21, PHOX2A, BIRC3, EEF2K, LASP1, PAK6, DYRK2, RELA, CAMK1D,
IRS2, TRAIP, GLRX5, MYO1E, ARHGEF7, PRKCA, HNRNPH1, MCF2, H3-3A, PRX, STUB1, ARHGAP33, PKP4, CACNA1F, PARD3, GAB3, CD2, MAP3K3, MKRN3, SNX8, PDIA2, USP49, SRSF3, PILRA, MACROH2A1,
RIN3, SH3BP2, PHF20L1, EPRS1, LIPT1, MAPRE1, CHUK, PTK2, MATK, MARK3, ADAD2, CREB3L2, HSH2D, TGFBR1, TRPC1, SGK3, ORC1, DTX1, SIK1, SIK2, UBE2K, EIF2B5, KPNA4, SNX3, MICU1,
PTPN12, CDKL2, GUCY2D, ADD2, APBA1, TRIM24, WASL, MCAM, PLK1, C1orf87, FERMT3, PTPN1, GRIN2B, BARX1, APPL1, RACGAP1, HECW1, MCTP2, SOX5, GAK, PHF8, KCNJ2, PAX7, GSTZ1, RNF115,
KCNA1, RALGPS1, MARCHF3, DAPK2, NSD2, CD58, SKAP1, PDGFRB, HSPBP1, TAF9, RBCK1, ZFYVE27, LTK, RAPGEF2, EPB41, SNRNP70, RIMS4, CAMK2A, GRIN2C, CDK2, HNRNPM, SCAF11, HOMER3, PDZK1, CBL,
SORBS1, NFASC, WAS, PROP1, PRXL2A, ZDHHC17, LRRK2, EIF5, SCYL1, GAB1, CLIP4, ARHGEF40, ARR3, H3-4, SH3RF2, PTPRF, JAK1, NXF2, SEMA7A, SH3GL3, SERAC1, MAP2, KIR2DL1, RBPJL, RPH3A,
MAP2K2, SRPK3, SRSF6, IL2RG, CRKL, CNTN3, SNTB2, VCAM1, TRIM8, MYL1, PIN1, RIN1, HIPK3, NOTCH1, DUSP3, BCL3, APC2, CDK4, FRK, MYL5, CDK18, MAP2K3, CD79B, MAP2K5, PTPN23,
PIK3C3, ANKS4B, PTPRG, H2BC14, TEK, FNBP1, PTPRK, MAPKAPK2, ING2, PARVA, CACNB1, PDZD4, UBR5, CDK5, UBE2D2, RPS6KB1, DBNL, ENAH, GRIN3A, DDR1, MPIG6B, CAPN2, SYNJ1, CAPSL, RBM39,
ICAM1, ITGB4, EPHB2, CRACR2B, SEMA4G, NEB, CNKSR2, DAZAP1, LIMK1, EPHB4, PIK3CA, SOX10, SPTA1, DNM2, TRAF5, HOXA3, FN1, RNF138, MAGI2, CERT1, VARS1, NEDD9, HPCA, NUP50, CNN3,
STAP2, CSF2RB, STK40, CD244, JAK2, MAPK10, SH3KBP1, CD300LF, LRRC7, PRKCD, CACNA1C, PICK1, ACAD11, CSNK1E, RUNX3, STAC, SMARCC2, CDKN2D, MAPK1, ACTN1, TOM1L2, CDON, AURKB, YES1, CDK7,
IRS4, ARIH2, ITPR2, TRIM40, UBQLN1, SNX17, SYK, WWP2, RET, CUL9, IKBKB, CHRAC1, TOM1L1, GRIK2, TRIB3, SMARCAD1, CHN1, IGF2BP1, GSTA3, MAP4K1, CAMK2G, DCUN1D1, PIK3C2B, ARID1A, FCGR2C,
FSD1L, ULK4, EWSR1, CDK6, NEK2, EPN1, ANKS1B, AIRE, HERC5, NUCLEOLIN, CHEK1, RPS6KA6, SRSF9, AKT2, OSTF1, BCR, RING1, TSG101, MAPK11, PIGR, APBB3, LMCD1, CLIC3, DLG1, IL6ST,
ARAP1, CTNND1, NUAK2, RASSF8, NHERF2, EPB41L3, BANK1, CETN1, GCA, PPP2R5E, HNRNPC, GLS2, TBCD, RTN4, ANKRA2, SNTB1, RNF185, CNTFR, RFWD3, RBMX, ITGB1BP1, ZFYVE16, CERK, PRKCG, AGER,
TNS4, OTUB2, PVR, TAF7L, CHD6, UBASH3A, NOS1AP, NF1, NFKBIB, KANK1, HMG20B, GRIP1, CD274, INPP5D, GRB7, SOS1, TEPSIN, TXK, KMT2D, PAX6, UBE2M, NXPE4, AP2A2, MAGI3, VPS37A,
NOC2L, CD22, WWTR1, DLG2, ELAVL1, CLK1, NCOR1, ERP44, KCNA4, INSR, LRCH4, DTX3, LIN7A, SGK2, CTNND2, HAPLN1, SIGLEC12, PQBP1, EPS8L2, FCGR3A, ASAP2, NCKIPSD, UBQLN4, GRAP2, RASGRP2,
NHERF1, TAGLN2, PLCD4, NDUFA2, DEF6, ABL2, IPO9, ALYREF, ARHGAP5, SH3BGRL3, RWDD2B, DAG1, ASB2, FNBP1L, RASGRP3, KCNH2, H2AC20, DOK1, SRSF10, CNN1, RNF32, TPPP, SPEG, ARHGEF11, FOS,
RCOR3, CAD, SYNCRIP, MAST2, PRKCB, UBAP2L, UBE2A, MPRIP, MAPK8IP2, ERBB3, PAK4, ARHGAP9, PKNOX1, MDM4, TRAF4, NEDD4L, DICER1, RTKN, BAG3, FYCO1, APP, LCP2, NXPE3, LMTK1, DIXDC1,
DIDO1, GRK2, ILK, SHC1, KCNJ10, USP13, H4C16, HLA-DPB1, PTPN4, HS1BP3, KAT2B, RPH3AL, LIMS2, SH2D1A, LMTK2, PDC, ADAP2, DUSP21, AGR2, ADD1, PTPRU, WNK1, CELF4, WWP1, FMNL2,
KIR2DL3, MAG, ZEB2, NOS1, STK39, MAP3K7, PIK3R2, SEMA4C, MAPRE2, GRB10, ARHGEF5, ZRSR2, MSI1, DVL1, TTK, IL33R, PSMD5, CD2AP, UBE2E1, TP63, TRIML1, APBA2, PHLDA1, USP9Y, SORBS2,
RNF19B, CSK, ACTN2, NMI, PBRM1, NEK11, KDR, IGF2BP3, EPHA3, CDC34, GRIN1, GIT1, ACTN4, HMBOX1, CAND1, RNF113B, DLG5, SNX21, CABP1, SPTAN1, DUSP15, PTPN7, GSTK1, SRSF8, STK17B,
CDK16, TYK2, RBM8A, KCNA2, DMD, PRKCI, SCO2, FMNL1, CD3E, ASAP1, GTF2E1, ANK3, EFHD2, APLP2, FLT4, SRSF2, PPIL2, RNF5, UBE2I, NCK1, POU5F1, NEBL, NDUFV2, ARHGAP8, IL18RAP,
PPP1R12A, BMX, TNIK, TXNIP, THY1, LCK, GRIA2, MEP1B, ATF1, TRMT2A, SOCS1, MAPK14, SGK1, CHKA, CD4, ABLIM1, MPZL1, GATA4, TAF3, HMGB2, UBE2E2, TJP1, PLXNB1, SNX1, PRDX2,
DUSP12, AKAP17A, HCN2, RNF41, SRC, APLP1, PDGFRA, GGA1, POLE3, PDS5B, ERBB2, RASA3, SIX3, ITSN2, CEACAM1, LRRK1, NF2, UBE2G1, STAT1, CSRP1, CAMKV, MAP4K5, MAPK3, SREK1, ALK,
FLNC, PLD1, RNF2, TRRAP, BCAR1, RASSF5, ASB16, CDC7, JADE1, RNF34, VAV3, ANKRD28, UBE2G2, ARRDC1, TRIP12, PTPRA, EPHB1, EVL, PHF21A, MLLT10, PPP1R9B, RANBP2, CAMKK1, RIOK2, LY86,
SCN5A, NOTCH3, IGSF10, MAFF, LRBA, MYO7A, TLN1, SPAG6, CRK, PKP2, ZHX2, CNTN1, PASK, DOK2, AKAP13, DHX9, STAT5B, NPHP1, TOLLIP, DOK3, PLCG1, TBC1D9B, HNRNPD, STAU2, CBLB,
MYBBP1A, PRICKLE2, RPS6KA3, CTTN, DNMBP, PLEKHJ1, CSTF2, KMT2B, HHEX, CSF1R, TRIM39, PIM1, CDK17, INTS12, NMT2, PTK2B, RPS6KA5, UBE2J2, KDM1A, RNF14, LDLRAP1, NUMB, KPNA3, SRSF4, EIF2AK3,
PRP4K, NTRK3, POMGNT2, JUP, RAF1, DVL2, PTPRN, DLG4, CACNA1A, FCAR, CAPN1, S100A16, TSSK6, TOM1, SKAP2, TRAF6, ARMC9, ING3, AP3D1, STAT3, SH2B2, PRPF40A, SLA2, SH3GLB1, RNPS1,
BRPF3, SSB, MTA2, LIMD1, ROR1, TARDBP, EPHA4, PRKCQ, FGFR1, GRAP, CSNK1G1, PHLDA3, CELF2, STK26, FYB1, FGR, KMT2C, TBK1, G3BP1, TRIM28, HDAC6, CARD11, TRIO, CD84, CNOT9,
INPPL1, ROCK1, IGF1R, KCNJ3, DRAP1, CD19, PTBP3, CDKN2B, PIK3R1, CLK3, TRIM41, RMND5A, IFNGR1, HNRNPL, UHRF2, PRDX5, LYN, NCBP3, BAIAP2, SF3B6, NOXA1, FLNA, BBX, RNF103, PRKACB,
IGF2BP2, ATAT1, VASP, S100A9, IKBKE, MAP3K11, TFPI, EIF2AK2, CIRBP, SNTA1, PRKCE, CDK12, PTPRO, HOXC4, RGL2, HNRNPA1, SIGIRR, TRPC3, H3C1, LATS2, SYNGAP1, KCNJ12, APBB1, AKT1, PAX3,
CACNA1B, SPTB, KCNJ4, SNRNP35, ZMYND11, TAX1BP3, UBE3A, SMARCE1, MARK4, H2AZ2, CPSF6, CAMK1, GDA, FCGR2B, KIT, EZR, ARRB1, PTPN22, NCK2, MYL10, DEPTOR, APBA3, TRAF7, ARIH1, POU2F1,
SLAMF1, SMURF2, ABR, MET, PTPRR, XBP1, XIAP, PAK1, PLCD1, UHRF1, PRRX1, SRSF5, JUN, UBE2D1, ING4, CLTC, IL4R, KAT5, DYRK1B, HNF1A, IL2RB, TRPV1, NBEA, UBE2E3, CCDC33,
ERBIN, TEC, UBE2S, ARMC8, CBLC, USP39, SNX5, LEF1, ACBD6, FCGR1A, LIN28A, PHF10, GRIK5, MAPK7, ANKRD39, TRIP10, ANKZF1, MAPKAPK3, COP1, CD8A, EEF1G, APBB2, OXSR1, DPYSL2, MAP3K20,
MID1, GSK3A, DGCR8, INPP5B, IFRD1, RIPK1, TUT7, SASH3, LRFN1, GSTO1, EBF4, SCEL, ZAP70, PLEKHG2, HCK, FUS, MERTK, NECAB1, GRK5, PRKD1, PPP2R5A, ZFYVE1, TES, CSNK1A1, ABL1,
KCNIP4, CHD4, MIB2, MTA1, GGA2, RIMS1, MAP2K4, IPO4, IGSF8, NTRK1, LIMCH1, HAT1, CBLL1, MLLT6, PIK3CG, RNF19A, KDM4C, UBE2H, SHANK1, PTPN13, TRPC6, IL16, EPHA2, EFS, TP53BP2,
PIK3CB, AMFR, ZCCHC17, DCLK3, COL14A1, NIN, GRIA4, TAF6, RYK, SPINT2, PXN, GRIA3, UNC119, KPNA2, BTK, AP2B1, MYOT, U2AF1, CREM, HCN4, GSTA1, LIN7B, CAMK2B, POU3F2, DAB1,
PLCG2, POU3F3, UBAC1, TNRC6B, DOCK1, SNX18, GAPVD1, SIGLEC11, RYR2, JAK3, ILF3, ADARB1, CREB1, LARP6, RETREG1, UBXN7, KAT2A, LINGO2, CD33, ARHGAP1, UBE2D3, PRKACG, PTPRT, TRIM47, PRKCH,
LCP1, FANCL, ATF6, CENPS, EPOR, MAP3K14, SH3GL2, MEOX1, HECW2, DAXX, NCOR2, PYGO1, KCND2, VSIG4, PLEKHO2, NEDD4, PEX2, RIMS2, CD79A, PTPN3, HTT, ARMC1, UBASH3B, TRIM63, C2CD5,
APC, PTPRB, COPB1, ARHGDIB, AIMP2, LY9, BLNK, SNX12, TARBP2, VAC14, GHR, NMT1, ABI1, CNTN4, CDKL3, LEPR
